# abnormal osteoblast differentiation

Organism: Mus musculus
Source: Mouse Genome Informatics, Mammalian Phenotype annotations of single-gene genotypes

atypical production of or inability to produce skeletogenic cells that secrete osteoid, are capable of producing mineralized (hydroxyapatite) matrix, are located adjacent to or within osteoid tissue, and arise from the transformation of a preosteoblast cell

Genes whose perturbation gives this phenotype (28):
- Akr1a1 (aldo-keto reductase family 1, member A1): Akr1a1<Gt(OST222400)Lex>/Akr1a1<Gt(OST222400)Lex> PMID:20410296
- Atf4 (activating transcription factor 4): Atf4<tm1Tow>/Atf4<tm1Tow> PMID:17727724
- Col1a1 (collagen, type I, alpha 1): Col1a1<tm1Jae>/Col1a1<tm1Jae> PMID:11032854
- Creb3l1 (cAMP responsive element binding protein 3-like 1): Creb3l1<tm1Kaim>/Creb3l1<tm1Kaim> PMID:19767743
- Dkk2 (dickkopf WNT signaling pathway inhibitor 2): Dkk2<tm1Dwu>/Dkk2<tm1Dwu> PMID:16056226
- Dlx5 (distal-less homeobox 5): Dlx5<tm1Levi>/Dlx5<tm1Levi> PMID:10433909
- Fblim1 (filamin binding LIM protein 1): Fblim1<tm1.1Chen>/Fblim1<tm1.1Chen> PMID:22556421
- Fgf18 (fibroblast growth factor 18): Fgf18<tm1Dor>/Fgf18<tm1Dor> PMID:11937493
- Gja1 (gap junction protein, alpha 1): Gja1<tm1Kdr>/Gja1<tm1Kdr> PMID:11076975
- Igf2 (insulin-like growth factor 2): Igf2<tm1Snha>/Igf2<+> PMID:21148188
- Il10 (interleukin 10): Il10<tm1Cgn>/Il10<tm1Cgn> PMID:15362035
- Il6 (interleukin 6): Il6<tm1Mur>/Il6<tm1Mur> PMID:11018077
- Kdm6b (KDM1 lysine (K)-specific demethylase 6B): Kdm6b<tm1.1Cdcn>/Kdm6b<tm1.1Cdcn> PMID:25587042
- Ly6a (lymphocyte antigen 6 family member A): Ly6a<tm1Pmf>/Ly6a<tm1Pmf> PMID:12732718
- Nbr1 (NBR1, autophagy cargo receptor): Nbr1<tm1Whca>/Nbr1<tm1Whca> PMID:20616007
- Nr3c1 (nuclear receptor subfamily 3, group C, member 1): Nr3c1<tm2.1Gsc>/Nr3c1<tm2.1Gsc> PMID:20519123
- Pparg (peroxisome proliferator activated receptor gamma): Pparg<tm1Tka>/Pparg<+> PMID:15067317
- Prkcd (protein kinase C, delta): Prkcd<tm1Kin>/Prkcd<tm1Kin> PMID:17199045
- Pthlh (parathyroid hormone-like peptide): Pthlh<tm1Hmk>/Pthlh<+> PMID:16138191
- Rassf2 (Ras association (RalGDS/AF-6) domain family member 2): Rassf2<tm1Dlim>/Rassf2<tm1Dlim> PMID:22227519
- Runx2 (runt related transcription factor 2): Runx2<tm1Kish>/Runx2<tm1Kish> PMID:10593408; Runx2<tm1Mjo>/Runx2<+> PMID:9182764; Runx2<tm1Jals>/Runx2<tm1Jals> PMID:19028669
- Sp3 (trans-acting transcription factor 3): Sp3<tm1Sus>/Sp3<tm1Sus> PMID:11472836
- Stat1 (signal transducer and activator of transcription 1): Stat1<tm1Rds>/Stat1<tm1Rds> PMID:12923053
- Tbx22 (T-box 22): Tbx22<tm1.1Sta>/Tbx22<tm1.1Sta> PMID:19648291; Tbx22<tm1.1Sta>/Y PMID:19648291
- Tob1 (transducer of ErbB-2.1): Tob1<tm1Tya>/Tob1<tm1Tya> PMID:11163184
- Twist1 (twist basic helix-loop-helix transcription factor 1): Twist1<tm1Bhr>/Twist1<+> PMID:15030764; Twist1<Ska10>/Twist1<Ska10> PMID:15030764
- Twist2 (twist basic helix-loop-helix transcription factor 2): Twist2<tm1(cre)Dor>/Twist2<tm1(cre)Dor> PMID:15030764
- Wwox (WW domain-containing oxidoreductase): Wwox<tm1Ria>/Wwox<tm1Ria> PMID:18487609

Further genes annotated to more specific terms (33):
- Ano5 (anoctamin 5)
- Axin2 (axin 2)
- Cebpb (CCAAT/enhancer binding protein beta)
- Clec11a (C-type lectin domain family 11, member a)
- Cnn1 (calponin 1)
- Csf1 (colony stimulating factor 1 (macrophage))
- Cxxc5 (CXXC finger 5)
- Dmp1 (dentin matrix protein 1)
- Egfr (epidermal growth factor receptor)
- Evc2 (EvC ciliary complex subunit 2)
- Fgfr2 (fibroblast growth factor receptor 2)
- Fgfr3 (fibroblast growth factor receptor 3)
- Fzd9 (frizzled class receptor 9)
- Gas5 (growth arrest specific 5)
- Gnptab (N-acetylglucosamine-1-phosphate transferase, alpha and beta subunits)
- Gsk3b (glycogen synthase kinase 3 beta)
- Ifitm5 (interferon induced transmembrane protein 5)
- Ifngr1 (interferon gamma receptor 1)
- Il11 (interleukin 11)
- Irs1 (insulin receptor substrate 1)
- Mir185 (microRNA 185)
- Mmp14 (matrix metallopeptidase 14 (membrane-inserted))
- Naa10 (N(alpha)-acetyltransferase 10, NatA catalytic subunit)
- Ppard (peroxisome proliferator activator receptor delta)
- Satb2 (special AT-rich sequence binding protein 2)
- Sbno2 (strawberry notch 2)
- Suco (SUN domain containing ossification factor)
- Tmem119 (transmembrane protein 119)
- Tmem53 (transmembrane protein 53)
- Tmem64 (transmembrane protein 64)
- Wwp1 (WW domain containing E3 ubiquitin protein ligase 1)
- Zbtb40 (zinc finger and BTB domain containing 40)
- Zfp467 (zinc finger protein 467)

Identifier: MP:0008395
Synonyms: abnormal osteoblast formation; abnormal osteoplast formation
Parent terms: is a abnormal skeleton development; is a abnormal osteoblast morphology; is a abnormal cell differentiation
Child terms with annotated genes: enhanced osteoblast differentiation (15); impaired osteoblast differentiation (20)
